protein insertion into ER membrane
Candida albicans SC5314, Gene Ontology annotations

The process that results in incorporation of a protein into an endoplasmic reticulum (ER) membrane. It depends on specific topogenic sequences of amino acids that ensure that a protein acquires the proper orientation during its insertion into the ER membrane.

Identifier: GO:0045048
Synonyms: integral ER membrane protein localization; integral ER membrane protein positioning; localization of protein in ER membrane; positioning of protein in ER membrane; protein insertion into endoplasmic reticulum membrane; protein-endoplasmic reticulum insertion
Parent terms: is a protein insertion into membrane; part of endoplasmic reticulum organization; part of protein localization to organelle
Child terms with annotated genes: tail-anchored membrane protein insertion into ER membrane (4)
Aspect: biological process
Evidence codes: IBA biological aspect of ancestor; IEA electronic annotation

Genes annotated directly (2):
- CAALFM_C502210WA (uncharacterized protein): acts upstream of or within, IEA | involved in, IBA
- CAALFM_C601210WA (uncharacterized protein): acts upstream of or within, IEA

Further genes annotated to more specific terms (4):
CAALFM_C102760WA, CAALFM_C200320WA, CAALFM_C504550WA, CAALFM_C702470CA
